Organism: Homo sapiens
Source: DGIdb

Targets (4):
- GRIN2D (glutamate ionotropic receptor NMDA type subunit 2D): inhibitor; GuideToPharmacology
- GRIN2A (glutamate ionotropic receptor NMDA type subunit 2A): inhibitor; GuideToPharmacology
- GRIN2C (glutamate ionotropic receptor NMDA type subunit 2C): inhibitor; GuideToPharmacology
- GRIN2B (glutamate ionotropic receptor NMDA type subunit 2B): inhibitor; GuideToPharmacology

Compound: CONANTOKIN-G
